Gene set: NCIH2081
Species: Homo sapiens
Database: Harmonizome dataset CCLE Cell Line Gene CNV Profiles
Description: disease: carcinoma; classic small cell lung cancer (lung primary) (Cell Line Ontology, CLO_0008046)
Set type: cell line
Association: gene-cell line associations by copy number variation of gene across cell lines
Measurement: copy number variation by microarray

High copy number (568):
LGALS8, TOMM20, ARHGAP11B, RBM34, SNORA14B, RPL31P11, POLR3E, SULF1, RNGTT, YY1AP1, RGPD4-DT, CFHR1, CSMD1, BUB1, LOC392196, ZNF705D, LINC00226, IGSF11, USP17L7, USP17L2, FAM66D, LOC100133267, DEFB130A, PSEN2, COQ8A,
CDC42BPA, PWRN2, ITPKB, FCGR2B, KCNIP4, CD86, CASR, POLQ, PEF1, COL16A1, HCLS1, LDC1P, SERINC2, ILDR1, DTX3L, PARP14, SDC3, PARP15, WDR5B, FAM162A, MIX23, CSTA, SLC49A4, LINC01226, LOC100129550,
PDIA5, MYLK-AS1, HACD2, ADCY5, SEC22A, SLC15A2, EAF2, ARGFX, HCRTR1, TINAGL1, MIR4254, MYLK, MARCKSL1, FAM229A, TSSK3, BSDC1, NKAIN1, SNORD103C, SNRNP40, SNORD103B, SNORD103A, ZCCHC17, FABP3, PARP9, KPNA1,
HSPBAP1, FBXO40, SEMA5B, IQCB1, GOLGB1, LCK, KPNA6, CCDC14, ROPN1, NUP210P1, MIR5002, ADGRB2, C3orf22, TXNRD3, CHST13, UROC1, CFAP100, ZXDC, UMPS, KLF15, DAP3, MSTO2P, GPX7, CSMD2-AS1, HMGB4,
ZBTB8B, HDAC1, PUM1, SHISAL2A, FAM86JP, ALG1L1P, CFHR3, ALDH1L1-AS1, ALDH1L1, SLC41A3, SFPQ, ALDH1L1-AS2, TMEM39B, CCDC28B, TMEM234, FAM167B, EIF3I, DCDC2B, IQCC, MTMR9LP, TXLNA, KHDRBS1, DMRTA2, MUC13, C1orf94,
PRPF38A, ORC1, CC2D1B, COA7, ZYG11B, OSBPL9, RNF11, C1orf185, EPS15, FNDC5, S100PBP, TSLIG1, NHSL3, YARS1, SYNC, RBBP4, C1orf216, CLSPN, NCDN, KIAA0319L, CYP4A11, MIR3605, CYP4X1, MIR548I1, ZBTB8A,
TRABD2B, ZYG11A, MIR5704, PLXNA1, CDKN2C, CHCHD6, SPOCD1, ZFYVE9, MIR761, PODXL2, ABTB1, TPRA1, MCM2, KALRN, ITGB5, NRDC, PTP4A2, SEC61A1, TUT4, TTC39A, SLC15A5, TRIM62, AK2, HPCA, TMEM54,
AZIN2, ACKR4, ZNF362, NPHP3, UBA5, LOC90246, ROPN1B, TFAP2E, NPHP3-AS1, PSMB2, ZMYM4, AGO4, CYP4Z2P, CYP4B1, PHC2, CYP4A22, CYP4Z1, MIR5092, HEG1, SLC12A8, ZSCAN20, DNAJB8-AS1, GATA2, DNAJB8, TOPBP1,
CDV3, COL6A6, PIK3R4, BFSP2, ACAD11, GJB5, GJB4, NPHP3-ACAD11, TXNDC12, KTI12, BTF3L4, RAB3B, ASTE1, FOXE3, FOXD2, FOXD2-AS1, CMPK1, NUDT16, NUDT16L2P, LOC339874, NEK11, CSMD2, ECHDC2, EEFSEC, PODN,
OSBPL11, GJB3, GJA4, SLC1A7, RAB7A, TF, MGLL, RUVBL1, RNF19B, TAL1, PDZK1IP1, LINC00853, STIL, ZNF148, RPN1, LINC01565, FAAHP1, AGO1, ZC3H15, EFCAB14-AS1, TEX38, EFCAB14, COL8A2, ADPRS, TEKT2,
DNAJC13, FAM86HP, LOC653712, CFAP92, ACAD9, GP9, RAB43, EFCC1, CNBP, SRPRB, ACP3, ATPAF1, ATP2C1, MRPL3, SNORA58, RHO, H1-8, ELAVL4, EFCAB12, MBD4, SNX4, IFT122, SCP2, ZMYM1, MAGOH,
CZIB, CPT2, LOC653160, TMEM35B, MAP7D1, TRAPPC3, TRH, KBTBD12, SKINT1L, SLC5A9, TMCC1-DT, COL6A5, H1-10-AS1, COPG1, HMCES, H1-10, KNCN, AGO3, DMBX1, MKNK1-AS1, MKNK1, MOB3C, ITGAV, SNORA7B, NSUN4,
FAAH, RPL32P3, TMEM69, HPDL, TOE1, MUTYH, MMACHC, PRDX1, CCDC163, CCDC17, NASP, RPS15AP10, GPBP1L1, ISY1, ISY1-RAB43, C3orf36, RAB6B, PLXND1, LOC100507564, BEND5, ZMYM6, CSF3R, UROD, HECTD3, ZSWIM5,
DLGAP3, SMIM12, LINC01144, TESK2, TSPAN1, UQCRH, POMGNT1, LURAP1, LRRC41, RAD54L, AKR1A1, KLHL27, SLCO2A1, AMOTL2, TMCC1, ALG1L2, ANAPC13, MIR4788, KY, CEP63, SOX14, A4GNT, FAF1, TMEM53, MIR5584,
EIF2B3, OSBPL10, EVA1B, MNMIP1, STK40, FOXL2, FOXL2NB, NME9, PRR23B, PRR23C, PRR23A, KIF2C, RPS8, SNORD55, SNORD38B, BEST4, SNORD38A, SNORD46, BTBD19, PLK3, DYNLT4, PTCH2, DBR1, ARMC8, CLDN18,
RYK, LSM10, MRPS15, DZIP1L, PDPR, MIR4255, RNF220, RABGAP1L, PISRT1, THRAP3, STAG1, MRAS, BPESC1, ARMH1, IL20RB, OSCP1, KLF17, NMNAT3, GRIK3, RBP1, RBP2, DMAP1, ERI3, ZC3H12A, MIR5581,
MEAF6, ESYT3, FAIM, CEP70, LITATS1, SLC35G2, NCK1, COL6A4P2, MSL2, MAST2, PXYLP1, SLC25A36, MRPS22, COPB2, TRIM42, PPCS, PIK3CB, LOC440117, MED8, HYI, SZT2, CCDC24, B4GALT2, ATP6V0B, DPH2,
IPO13, ARTN, AGBL4, RSPO1, SNIP1, DNALI1, MTF1, YRDC, MANEAL, C1orf122, SLC6A9, SPSB4, LINC01343, TAPT1-AS1, EPHB1, ZMYND12, C1orf210, ZBED11, ZNF518B, LINC00944, TAPT1, FGFBP1, FGFBP2, ARHGEF35, XRN1,
PPP2R3A, EPHA10, GNL2, PPIH, CCDC30, YBX1, ZNF691, AIRIM, CDCA8, LOC100129924, C1orf50, CLDN19, P3H1, SVBP, ERMAP, SLC2A1-DT, INPP5B, FBXL5, MIR3659, PTPRF, KDM4A, KDM4A-AS1, QDPR, CLRN2, RIMKLA,
BST1, TMEM125, C1QTNF7, FOXJ3, GUCA2A, GUCA2B, CDC20, ELOVL1, CD38, NCAPG, DCAF16, RNF7, SLC2A1, GRK7, TRPC1, ATP1B3, LINC01085, MIR572, HS3ST1, CLNK, LOC100507389, PAQR9, CFAP144, EBNA1BP2, MED28,
FAM184B, FHL3, POU3F1, UTP11, SF3A3, ZBTB38, EDN2, CFAP57, DIPK2A, RASA2, MPL, TIE1, HSP90AB2P, LOC100289361, LCORL, U2SURP, CHST2, GK5, DHX15, SLC2A9, CPEB2-DT, CPEB2, PLS1, CC2D2A, LDB2,
USP17L4, NKX3-2, LINC01097, LINC01096, MIR5091, ST3GAL3, LOC100505912, MIR573, TFDP2, LGI2, ATR, SEPSECS, SEPSECS-DT, CCDC149, UBE2E1, PROM1, CLSTN2, SLC9A9-AS1, MIR4275, PCOLCE2, SERTAD4-AS1, TBC1D19, STIM2, PPARGC1A, HIVEP3,
SOD3, SERTAD4, KCNIP4-IT1, SMIM20, DUX4L4, PHOX2B, SYT14, RAB28, PI4K2B, GBA3, ADGRA3, BOD1L1, CCKAR, RBPJ, ANAPC4, SEL1L3, MYCBP, RRAGC

Low copy number (620):
PLAC8L1, SLC6A1-AS1, TATDN2, THUMPD3-AS1, LINC00222, HRH1, SETD5, TBC1D4, ZNF662, RAD18, LINC01013, THUMPD3, PCDHA10, PCDHA8, VILL, PLCD1, PCDHA9, MIR26A1, PCDHA3, PCDHA2, PCDHA1, PCDHA6, PCDHA5, PCDHA4, PCDHA7,
CCDC162P, TMPPE, CRTAP, SS18L2, UCHL3, LMO7DN, ZBTB47, NKTR, KLHL40, CCDC13-AS1, CCDC13, SEC22C, NR2E1, OSTM1, SNX3, CTAGE11P, LINC00347, LINC00381, CD164, PPIL6, SMPD2, MICAL1, ZBTB24, FGD5P1, IL4I1,
NUP62, DLEC1, OXTR, TRNT1, MIR564, TMEM42, TGM4, KIF15, NUCB1, CCR4, SESN1, CEP57L1, ARHGAP21, ZNF619, ZNF620, ZNF621, RPL14, COMMD6, PHF14, HHATL, B3GLCT, TRIM71, KIF9, PTPN23, KLHL18,
CSPG5, SETD2, ARL8B, CMTM8, PIBF1, KLF5, TPRXL, CRBN, WWP2, GRB14, AFF1, FOXP1, SLC6A1, BHLHE40-AS1, ZDHHC3, LINC00632, SOX3, CDR1, ARMC2, LOC339862, AK9, LARS2, ELP6, MIR1226, AFG1L,
FOXO3, ENTPD3-AS1, THSD7A, SLC6A11, SRD5A1P1, FGF13, PCDH15, FIG4, KIF9-AS1, DHX30, SMARCC1, LINC00693, UBE2E2, VGLL4, HAND2, HAND2-AS1, SUMF1, SLF1, MIR320D2, MIR504, FGF13-AS1, PPARG, LINC01060, MIR505, CXorf66,
FAM3B, STAC, GLB1, LMO7, SETMAR, ARB2A, MAP4, SNRPG, SNRNP27, CLEC4F, FIGLA, TGFA, TIMCC, VAX2, OR7E91P, CD207, TEX261, ANKRD53, MPHOSPH10, NFU1, PAIP2B, LOC100133920, GKN2, BMP10, SPR,
EMX1, SFXN5, MIR3126, LRFN2, C2orf42, TIA1, ZNF638, ETAA1, LOC644838, C1D, MEIS1-AS3, FBXO48, LMCD1-AS1, MCF2, USP32P1, CYP26B1, PCBP1, PCBP1-AS1, LINC01816, PCYOX1, MXD1, ASPRV1, GMCL1, ATP6V1B1, NAGK,
MIR1305, MGC45800, SYN2, DOK6, SNORA36C, ANTXR1, ITGA9, PLEK, MIR4778, PNO1, CNRIP1, APLF, SRGAP3, F9, GFPT1, SLC25A24, MCTP1, AAK1, THRB, DNAAF10, PPP3R1, CTNNB1, ANXA4, GKN1, DYSF,
MIR1207, MEIS1, SHISA6, ARHGAP25, ATP11C, MCEE, PUF60, NRBP2, LINC02878, CCDC166, MIR4664, SACK1H, ZNF707, MAPK15, EXOC6B, GRM7, MIR937, SCRIB, MAF1, WDR97, SHARPIN, CYC1, GPAA1, MIR1206, MIR1205,
MIR1208, SACK1A, SACK1A-AS1, MIR4663, TBC1D31, POU5F1B, MIR661, EPPK1, CASC8, IQANK1, EXOSC4, PARP10, GRINA, SPATC1, OPLAH, HGH1, MROH1, ZNF696, MAFA, GLI4, ZFP41, FBXO32, ZHX1, C8orf76, ZHX1-C8orf76,
MIR1204, KIAA0825, SCX, HSF1, BOP1, DGAT1, SCRT1, CATSPERQ, SLC52A2, FBXL6, MIR1234, MIR939, LRATD2, SLURP1, THEM6, LYPD2, CYP11B1, LY6E, CYP11B2, LY6S-AS1, LY6E-DT, LY6H, DERL1, PCAT1, PLEC,
NTAQ1, DSCC1, HAS2, HAS2-AS1, CPSF1, ZNF34, ZNF251, TOP1MT, GSDMD, MROH6, NAPRT, PPP1R16A, GPT, SLC33A2, LRRC24, RECQL4, C8orf82, LRRC14, PROKR1, FOXH1, ADCK5, KIFC2, ARC, GML, LY6K,
LOC100288181, PSCA, BCL7C, CTF1, FBXL19-AS1, MIR762, HSD3B7, STX1B, MIR4519, ORAI3, FBXL19, SETD1A, STX4, LOC100129520, KLF12, ATAD2, MTBP, UTP23, RAD21-AS1, MIR3610, SLC39A4, ZNF517, RPL8, COL14A1, ADGRB1,
VPS28, RHPN1, RHPN1-AS1, LINC00977, FAM91A1, TIGD5, SPRED2, TAF2, CLUHP3, ZNF668, ZNF646, RAD21, LINC00861, TAS2R43, LINC00964, ZNF572, SQLE, TRIB1, CCN3, DEPTOR, MRPL13, AARD, ZNF385D, OC90, ASAP1-IT1,
TMEM65, NDUFB9, TATDN1, RNF139, KLHL38, EEF1D, GPR20, PYCR3, LINC01300, AHSP, ZNF843, YBX3P1, COX6A2, PYDC1, PRSS53, VKORC1, ITPR1, C8orf33, ZNF16, WASHC5, ENPP2, COLEC10, RUMY2, EIF3H, ASAP1-IT2,
TYW2, HPYR1, TMEM71, MED30, ANXA13, TONSL, ASB13, ARHGAP39, DENND3, ZHX2, RS1, CDKL5, ARMC5, ITGAD, TGFB1I1, SLC5A2, ITGAX, BCKDK, PYCARD, TRIM72, ZNF629, TMED10P1, ZNF252P-AS1, ZNF252P, SAMD12-AS1,
BEND2, ADD2, MAL2, H2BP1, FCGR1BP, GSDMC, LINC00051, MIR5194, SLC45A4, JRK, ITGAM, RUSF1, FUS, KAT8, PRSS8, PRSS36, SNORA30, LOC730183, FBRS, SRCAP, LOC100862671, ZFAT-AS1, KCNK9, LOC63930, ZNF7,
ZNF250, NSMCE2, SLC30A8, ZNF267, TNFRSF11B, ZNF764, ZNF771, DCTPP1, MIR30B, MIR30D, FER1L6-AS1, ZFTRAF1, ZC3H3, HHLA1, PPEF1, KRABD5, PHKG2, RNF40, CFAP119, PTP4A3, COMMD5, SCML2, SNTB1, CHRAC1, LINC00536,
ZNF688, ZNF689, ZNF785, SEPHS2, MYL11, SEPTIN1, TBC1D10B, MIR4518, ZNF747, ZNF48, DNAAF11, TRHR, NDRG1, TMEM74, PRR14, ENY2, EBAG9, NUDCD1, ABRA, LOC613037, MAPK3, GDPD3, ATP6V1C1, PRH1-PRR4, MIR4472-1,
CD2BP2, ZNF768, ITGAL, LOC286094, KLF10, KHDRBS3, HDAC11, MIR4471, PABPC1, AZIN1, MIR548A3, MIR5680, RRM2B, UBR5, CORO1A, YPEL3, DCSTAMP, CNTN6, SLEAR, KCNV1, ZNF706, NACA4P, ALDOA, FIMP1, TLCD3B,
TBX6, PPP4C, PKHD1L1, KRT16P2, MIR3151, TRAK1, CD19, MIR4517, NFATC2IP, RABEP2, LAT, SPNS1, CYRIB, SH2B1, LOC100289092, ATP2A1, DCAF13, BAALC-AS2, SNX31, CCN4, EMC2, NUP210, POLR2K, FBXO43, COX6C,
MED26, YWHAZ, POP1, ANKRD46, LRP12, PRRT2, MAZ, ZG16, C16orf54, KIF22, PAGR1, MVP, CDIPT, CDIPTOSP, SEZ6L2, ASPHD1, TMEM219, KCTD13, TACR1, BAALC-AS1, MIR4721, TUFM, ATXN2L, RRN3P2, ZFAT,
ZNF623, ODF1, SLC25A32, RNF19A, SPAG1, ERICH5, SNORA72, RPL30, RIDA, SMG1P5, PIP4P2, SYBU, IK, NDUFA2, DND1, MIR3655, TMCO6, CD14, WDR55, APBB3, EIF4EBP3, SLC35A4, SRA1, ANGPT1, HIRIP3,
MIR4661, VTRNA1-1, VTRNA1-3, AGO2, BAALC, CHL1, QPRT, SPN, MTDH, SLA, CTHRC1, BCYRN1, KCNS2, MROH5, NECAB1, OTUD6B, ZMAT2, HARS2, HARS1, CALB1, SLC26A7, PHF20L1, LRRC69, MTERF3, VTRNA1-2,
RIPK2, SLC7A5P1, TSPYL5, EIF3E, RGS22, RBM12B-AS1, RBM12B, LAPTM4B, FSBP, TMEM67, NIPAL2, TMEM64, C8orf88, ANKHD1, ANKHD1-EIF4EBP3, DECR1, NBN, CFAP418, LOC100500773, UQCRB
